GO term: pyrophosphatase activity
Species: Candida tropicalis MYA-3404
Database: Gene Ontology annotations
Description: Catalysis of the hydrolysis of a pyrophosphate bond (diphosphate bond) between two phosphate groups.
Identifier: GO:0016462
Parent terms: is a hydrolase activity, acting on acid anhydrides, in phosphorus-containing anhydrides
Child terms with annotated genes: endopolyphosphatase activity (1); inorganic diphosphate phosphatase activity (3); phosphoribosyl-ATP diphosphatase activity (1); nucleoside diphosphate phosphatase activity (1); ribonucleoside triphosphate phosphatase activity (128); DNA 5'-adenosine monophosphate hydrolase activity (1); nucleoside triphosphate diphosphatase activity (1); isoprenoid diphosphate phosphatase activity (1)
Aspect: molecular function
Evidence codes: IEA electronic annotation

Genes annotated directly (2):
- CTRG_01499 (exopolyphosphatase): enables, IEA
- GUA1 (GMP synthase (glutamine-hydrolyzing)): enables, IEA

Further genes annotated to more specific terms (137):
MDN1, TUB1, GSP1, RAD51, CET1, CTRG_03526, CTRG_02082, MDL2, RLI1, PHM5, CTRG_00283, MCM3, RPT1, CTRG_01205, CTRG_03731, CTRG_03773, TUB4, DUT1, CTRG_06068, SAR1, HIS4, CTRG_00503, CTRG_02798, CTRG_03034, CTRG_04676,
CTRG_03763, CDC6, CTRG_06082, CTRG_05023, PEX6, CDR4, RAS1, MDR1, RSR1, VPS4, CTRG_00286, VPS1, ATP2, AFG3, RPT6, CTRG_02081, KRE30, IFM1, FUN12, CTRG_03209, CTRG_02576, CTRG_03404, CTRG_02609, CTRG_01398, CTRG_02526,
DLH1, HSP78, PIM1, CTRG_04789, CTRG_02606, SUP35, FZO1, RVB2, CTRG_01134, PXA2, RIX7, ELF1, ORC4, TEM1, CTRG_04178, RHB1, CTRG_00667, EFT2, MDL1, CTRG_02323, CRL1, RHO3, SNU114, CTRG_00753, RIA1,
HST6, YOR1, MEF2, CDR2, CTRG_00756, SNQ2, SEC4, GDA1, RAS2, PXA1, GCN20, MTG2, CTRG_01943, CTRG_03416, CTRG_04369, PEX1, PIF1, GCD11, CDC48, MODF, CTRG_02518, CTRG_00638, HSP104, CTRG_02517, CWH8,
IPP1, CTRG_05498, CDC47, DNM1, CTRG_04392, TEF2, YTA6, RPT5, CTRG_00657, ATM1, RFC5, PMA1, CEF3, RFC2, PR26, TUF1, CTRG_04976, CTRG_03097, ROA1, RPT4, CTF18, TUB2, CTRG_02620, TEF1, ADP1,
RFC1, CAF16, MSI3, SEC18, CTRG_03582, SRP54, CTRG_03204, CTRG_01489, RPT2, SRP101, ORC1, CTRG_01147
